ZNF92 (zinc finger protein 92)
Homo sapiens, ChEA3 tissue library, lymphatic

Content: genes co-expressed with the factor in samples of this tissue

Co-expressed genes (300):
ZNF284 CTBP2P6 OR7E128P RP11-383F6.1 ZNF180 RPS20P15 PABPC1P3 KRT8P34 NONOP2 HSF5 RP11-829H16.5 ARHGAP19-SLIT1 PSMD10P1 RBBP8P1 FAM221B ZNF681 RP11-573M3.3 CTHRC1P1 RP1-37M3.8 IGKV1D-16 RP11-30L15.4 RP11-417N10.5 EIF2S2P5 OR52U1P AC016894.1
RPL23AP35 AANAT TUBB4BP2 AP000662.9 CTD-2262B20.1 RP3-391O22.3 STX8P1 PRMT8 KLF3P1 RPS4XP14 MKI67P1 SDHDP2 RP4-673D20.5 RP11-457M11.6 RPS3P2 RPL26P35 NDUFB8P2 PPM1D NUCLEOLINP1 NDUFA8P1 RP11-883G10.1 RP11-142L1.3 MYL12BP2 RP11-109M19.4 NUBP1
MIPEPP1 AP001258.5 TBX4 RPL34P6 CTBP2P4 RP11-428L21.2 AC062016.2 RP11-544M22.3 RP11-491H9.4 RP11-96O20.4 ZNF85 CYCSP32 TRAJ30 RP11-114G11.3 LHX4 PXT1 RP11-684B2.3 MTNR1B RP11-378G13.2 RP11-807E13.2 RP5-1073F15.1 IFNA5 UPF3AP3 TMPPE GPR25
POU5F1P6 BNIP3P27 ARFGEF2 TRAJ17 SLC18A1 PIWIL2 CTB-10G5.1 ZCCHC7 AC010522.1 GDPD4 AL590762.11 RP11-212D19.5 AC006195.2 RP1-223H12.5 UBE2CP2 GAPDHP62 ZNF519P4 HMGN1P36 SUN3 RP11-1109M24.14 AC013267.1 PTH2R CTD-2623N2.3 RP11-545M17.2 CCDC62
CTD-3116E22.6 KRT8P46 PNLIPP1 RPS15AP10 CLN6 CEP192 EBAG9P1 CH17-60O17.11 IGHVII-44-2D MGAT4EP FAM197Y6 LTV1P1 ZG16 RP11-383J24.2 MTND4P23 AL132640.1 RP11-708L7.9 AL355480.2 RP11-300D11.3 CTC-308K20.4 CLDN20 ZNF292 GS1-124K5.10 TRAJ4 MAPK6P3
RP11-406H23.5 RP11-718B12.5 RP11-588L15.1 ART1 TLK1 PLSCR2 CYCSP55 BCLAF1P2 FRMD7 PABPC1P1 RP11-322D14.1 CHST10 RP11-46H11.2 FTLP10 RP11-792A8.3 RP3-342P20.2 TDRD12 RPL12P18 TRAJ8 FAM228A RP11-15P13.1 RP11-77K12.7 RP11-712B9.6 MTND3P1 RP11-423E7.1
RP11-428G5.7 HNRNPA3P15 CTD-2349B8.1 RP4-631H13.6 NECAP1 RP11-386I23.1 ZBTB21 RP5-837O21.2 ZNF416 HNRNPA1P3 PABPC1L2A IGKV3D-20 VRTN CYP2B7P OR8S1 AMT RPS17P5 FOXI3 ENPP7P8 CDH10 OR7A17 SMTNL1 ECT2L SETP6 AL356289.1
RP11-401N16.2 IGKV1D-27 AC079248.1 NSRP1P1 TMED11P RP11-314N13.10 HTR1DP1 TPM4P1 NDUFB5P1 RP11-692M12.5 AC011742.3 AP1S3 AL645728.1 RGS17P1 CLEC9A AMD1P4 RP11-483G21.3 RP11-29H23.5 SRSF12 RP11-478C6.4 RHOT1 ATP5MGL WDR41 TMEM179B SNRPGP4
FAM197Y2 CHRNB1 DPPA3 KCTD18 RP3-468K18.6 RBMY2FP RP11-182I10.1 RP11-420K14.3 RP11-807C20.2 MKRN2 CTC-512J12.7 RLIMP1 HMGB1P14 OFCC1 CTD-2370N5.3 AL353662.1 VEZF1 CNBD2 RPL7P41 AC138645.1 RP11-333E13.2 MYL7 KDM7A DNAI3 TRAJ10
RP11-668G10.2 BCL2L12 RP4-604A21.1 RP11-267N12.2 PRSS40A GH1 RUBCN ZSCAN10 ZNF543 DCT AC107081.1 PAPOLG TATDN3 AGGF1P8 PSEN1 OR10AE1P OR7E115P RBM23 ZNF562 RP11-166O4.4 AKR1D1 AK3P3 FAM193A RAB7B RP1-27O5.3
AC073657.1 RP5-867C24.1 HNRNPA1P53 SAXO4 AC008522.1 TM4SF20 AMBN KNOP1P2 STK31 CRYGS RP5-1000K24.2 SLC60A1 RPL7L1P10 ASLP1 DUSP28 MEGF11 CHRNB3 ZIK1P1 RPL7AP10 PAIP1P1 ASB14 UTP25 P2RX3 RP11-167N24.3 RPL21P8
RPL35P2 ZFP69B FAM9B CTB-20D2.1 SLC5A5 SKIC2 RNF111 FITM1 CADM4 HEATR6 ZNF280C MTND4P9 CDC42P4 CD84 CTC-454I21.3 AC074141.3 COX7CP1 AKR1B10P2 AL596220.1 RP13-130D24.1 SDCBPP1 AF111168.1 MTCO2P2 ZNF430 TRAJ3
